# lobodontia

Organism: Rattus norvegicus
Source: Rat Genome Database disease ontology annotations
Evidence codes: ISO sequence orthology

A tooth disease characterized by supernumerary cusps and a single pyramid-shaped molar root that has material basis in heterozygous mutation in the ASCL5 gene on chromosome 1q32. Canines and premolars may show a tritubercular structure or prominent cusp tips.

Genes annotated directly (1):
- Ascl5 (achaete-scute family bHLH transcription factor 5): ISO from OMIM; ISO from ClinVar PMID:25741868

Identifier: DOID:0070690
Synonyms: multiple conical teeth; Odd Shapes of Teeth
Parent terms: is a autosomal dominant disease; is a Tooth Abnormalities
